priRNA 3'-end processing
Macaca mulatta, Gene Ontology annotations

The process of forming the mature 3' end of a priRNA molecule.

Identifier: GO:1990431
Synonyms: primal small RNA 3'-end processing; priRNA 3' end processing
Parent terms: is a regulatory ncRNA 3'-end processing
Aspect: biological process
Evidence codes: IBA biological aspect of ancestor

Genes annotated directly (2):
- PARN (poly(A)-specific ribonuclease): involved in, IBA
- PNLDC1 (PARN like ribonuclease domain containing exonuclease 1): involved in, IBA
